hindlimb digit epidermis
Mus musculus, Alliance of Genome Resources curated wild-type expression

Identifier: EMAPA:32944
Parent terms: is a digit epidermis; part of foot epidermis; part of hindlimb digit skin
Aspect: anatomical structure

Genes expressed here (1):
- Ppp1r1a (protein phosphatase 1, regulatory inhibitor subunit 1A): (TS24, immunohistochemistry) PMID:10960791
